Organism: Mus musculus
Source: miEAA, GO Annotations indirect mature

microRNAs (3):
mmu-miR-3097-5p, mmu-miR-9-5p, mmu-miR-136-5p

microRNA set: hypotonic response (GO:0006971)
